Organism: Rattus norvegicus
Source: Gene Ontology annotations
Aspect: molecular function
Evidence codes: IBA biological aspect of ancestor; IEA electronic annotation; ISO sequence orthology; ISS sequence or structural similarity

Genes annotated directly (1):
- Aprt: enables, IEA; ISS; IBA; ISO

GO term: adenine phosphoribosyltransferase activity
Catalysis of the reaction: AMP + diphosphate = adenine + 5-phospho-alpha-D-ribose 1-diphosphate.
Identifier: GO:0003999
Parent terms: is a purine phosphoribosyltransferase activity
